organelle fusion
Homo sapiens, Harmonizome dataset GO Biological Process Annotations 2015

The creation of a single organelle from two or more organelles. (Gene Ontology, GO_0048284)

Link: http://amigo.geneontology.org/amigo/term/GO:0048284
Set type: biological process

Genes (106):
- AFG3L2 (AFG3 like matrix AAA peptidase subunit 2)
- ANKFY1 (ankyrin repeat and FYVE domain containing 1)
- BAK1 (BCL2 antagonist/killer 1)
- BAX (BCL2 associated X, apoptosis regulator)
- BET1 (Bet1 golgi vesicular membrane trafficking protein)
- BNIP1 (BCL2 interacting protein 1)
- C2CD4A (C2 calcium dependent domain containing 4A)
- C2CD4B (C2 calcium dependent domain containing 4B)
- C2CD5 (C2 calcium dependent domain containing 5)
- CAV2 (caveolin 2)
- CDK1 (cyclin dependent kinase 1)
- CHCHD3 (coiled-coil-helix-coiled-coil-helix domain containing 3)
- CLN3 (CLN3 lysosomal/endosomal transmembrane protein, battenin)
- CYP26C1 (cytochrome P450 family 26 subfamily C member 1)
- DOC2A (double C2 domain alpha)
- DOC2B (double C2 domain beta)
- DYSF (dysferlin)
- EEA1 (early endosome antigen 1)
- FIS1 (fission, mitochondrial 1)
- GDAP1 (ganglioside induced differentiation associated protein 1)
- GNAI3 (G protein subunit alpha i3)
- GOSR2 (golgi SNAP receptor complex member 2)
- IRAG2 (inositol 1,4,5-triphosphate receptor associated 2)
- MFF (mitochondrial fission factor)
- MFN1 (mitofusin 1)
- MFN2 (mitofusin 2)
- MIEF1 (mitochondrial elongation factor 1)
- MIEF2 (mitochondrial elongation factor 2)
- NKD2 (NKD inhibitor of Wnt signaling pathway 2)
- OPA1 (OPA1 mitochondrial dynamin like GTPase)
- PLD6 (phospholipase D family member 6)
- RAB20 (RAB20, member RAS oncogene family)
- RAB34 (RAB34, member RAS oncogene family)
- RAB39A (RAB39A, member RAS oncogene family)
- RAB7A (RAB7A, member RAS oncogene family)
- RAB8A (RAB8A, member RAS oncogene family)
- RAB8B (RAB8B, member RAS oncogene family)
- RAB9A (RAB9A, member RAS oncogene family)
- RAB9B (RAB9B, member RAS oncogene family)
- RBSN (rabenosyn, RAB effector)
- RPH3A (rabphilin 3A)
- RPH3AL (rabphilin 3A like (without C2 domains))
- SAMD9L (sterile alpha motif domain containing 9 like)
- SEC22A (SEC22 homolog A, vesicle trafficking protein)
- SEC22C (SEC22 homolog C, vesicle trafficking protein)
- SNAP23 (synaptosome associated protein 23)
- SNAP25 (synaptosome associated protein 25)
- SNAP29 (synaptosome associated protein 29)
- SNAP47 (synaptosome associated protein 47)
- SNAPIN (SNAP associated protein)
- STOML2 (stomatin like 2)
- STX10 (syntaxin 10)
- STX11 (syntaxin 11)
- STX12 (syntaxin 12)
- STX16 (syntaxin 16)
- STX17 (syntaxin 17)
- STX19 (syntaxin 19)
- STX1A (syntaxin 1A)
- STX1B (syntaxin 1B)
- STX2 (syntaxin 2)
- STX3 (syntaxin 3)
- STX4 (syntaxin 4)
- STX5 (syntaxin 5)
- STX6 (syntaxin 6)
- STX7 (syntaxin 7)
- STX8 (syntaxin 8)
- SYT1 (synaptotagmin 1)
- SYT10 (synaptotagmin 10)
- SYT11 (synaptotagmin 11)
- SYT12 (synaptotagmin 12)
- SYT13 (synaptotagmin 13)
- SYT14 (synaptotagmin 14)
- SYT16 (synaptotagmin 16)
- SYT17 (synaptotagmin 17)
- SYT2 (synaptotagmin 2)
- SYT3 (synaptotagmin 3)
- SYT4 (synaptotagmin 4)
- SYT5 (synaptotagmin 5)
- SYT6 (synaptotagmin 6)
- SYT7 (synaptotagmin 7)
- SYT8 (synaptotagmin 8)
- SYT9 (synaptotagmin 9)
- SYTL1 (synaptotagmin like 1)
- SYTL2 (synaptotagmin like 2)
- SYTL3 (synaptotagmin like 3)
- SYTL4 (synaptotagmin like 4)
- SYTL5 (synaptotagmin like 5)
- TC2N (tandem C2 domains, nuclear)
- TECPR1 (tectonin beta-propeller repeat containing 1)
- TSNARE1 (t-SNARE domain containing 1)
- USO1 (USO1 vesicle transport factor)
- USP30 (ubiquitin specific peptidase 30)
- VAMP1 (vesicle associated membrane protein 1)
- VAMP2 (vesicle associated membrane protein 2)
- VAMP3 (vesicle associated membrane protein 3)
- VAMP5 (vesicle associated membrane protein 5)
- VAMP7 (vesicle associated membrane protein 7)
- VAMP8 (vesicle associated membrane protein 8)
- VAV3 (vav guanine nucleotide exchange factor 3)
- VCPIP1 (valosin containing protein interacting protein 1)
- VPS41 (VPS41 subunit of HOPS complex)
- VPS4A (vacuolar protein sorting 4 homolog A)
- VTI1A (vesicle transport through interaction with t-SNAREs 1A)
- VTI1B (vesicle transport through interaction with t-SNAREs 1B)
- WIPI2 (WD repeat domain, phosphoinositide interacting 2)
- YKT6 (YKT6 vesicular SNARE protein)
